Gene set: Chronic inflammatory demyelinating polyneuropathy
Species: Homo sapiens
Database: Enrichr library Rare Diseases AutoRIF Gene Lists
Set type: genes associated with a disease
Resource: https://amp.pharm.mssm.edu/geneshot/

Genes (130):
- C3 (complement C3)
- DSP (desmoplakin)
- CXCL10 (C-X-C motif chemokine ligand 10)
- HLA-DQB1 (major histocompatibility complex, class II, DQ beta 1)
- TNFSF13B (TNF superfamily member 13b)
- DDC (dopa decarboxylase)
- CCR5 (C-C motif chemokine receptor 5)
- CXCL9 (C-X-C motif chemokine ligand 9)
- HLA-B (major histocompatibility complex, class I, B)
- CD59 (CD59 molecule (CD59 blood group))
- ACD (ACD shelterin complex subunit and telomerase recruitment factor)
- FAS (Fas cell surface death receptor)
- HLA-A (major histocompatibility complex, class I, A)
- CCL2 (C-C motif chemokine ligand 2)
- FOXP3 (forkhead box P3)
- ICAM1 (intercellular adhesion molecule 1)
- APC (APC regulator of Wnt signaling pathway)
- CD19 (CD19 molecule)
- CNTN2 (contactin 2)
- BDNF (brain derived neurotrophic factor)
- PSD3 (pleckstrin and Sec7 domain containing 3)
- CD1A (CD1a molecule)
- CD9 (CD9 molecule)
- IL17C (interleukin 17C)
- GPI (glucose-6-phosphate isomerase)
- ATM (ATM serine/threonine kinase)
- CLEC10A (C-type lectin domain containing 10A)
- AIF1 (allograft inflammatory factor 1)
- CLDN5 (claudin 5)
- CD86 (CD86 molecule)
- HLA-DRB1 (major histocompatibility complex, class II, DR beta 1)
- TTR (transthyretin)
- MPZ (myelin protein zero)
- CXCR4 (C-X-C motif chemokine receptor 4)
- GALC (galactosylceramidase)
- CD80 (CD80 molecule)
- IL10 (interleukin 10)
- CNTN1 (contactin 1)
- CRP (C-reactive protein)
- CASP8 (caspase 8)
- ABR (ABR activator of RhoGEF and GTPase)
- EGR2 (early growth response 2)
- HGF (hepatocyte growth factor)
- CD1E (CD1e molecule)
- MAG (myelin associated glycoprotein)
- RHO (rhodopsin)
- NFASC (neurofascin)
- FASLG (Fas ligand)
- CCL3 (C-C motif chemokine ligand 3)
- CXCL12 (C-X-C motif chemokine ligand 12)
- CD40 (CD40 molecule)
- CD55 (CD55 molecule (Cromer blood group))
- TNF (tumor necrosis factor)
- PRKN (parkin RBR E3 ubiquitin protein ligase)
- NODAL (nodal growth differentiation factor)
- GPT (glutamic--pyruvic transaminase)
- BCR (BCR activator of RhoGEF and GTPase)
- GDNF (glial cell derived neurotrophic factor)
- PMP22 (peripheral myelin protein 22)
- NSF (N-ethylmaleimide sensitive factor, vesicle fusing ATPase)
- SLA (Src like adaptor)
- AGA (aspartylglucosaminidase)
- SOX10 (SRY-box transcription factor 10)
- ACR (acrosin)
- TGFB1 (transforming growth factor beta 1)
- MSC (musculin)
- KY (kyphoscoliosis peptidase)
- CCR2 (C-C motif chemokine receptor 2)
- NIN (ninein)
- ICOS (inducible T cell costimulator)
- IAPP (islet amyloid polypeptide)
- LIF (LIF interleukin 6 family cytokine)
- MPO (myeloperoxidase)
- COIL (coilin)
- CD4 (CD4 molecule)
- POLE (DNA polymerase epsilon, catalytic subunit)
- CNTF (ciliary neurotrophic factor)
- KIN (Kin17 DNA and RNA binding protein)
- AQP4 (aquaporin 4)
- CD28 (CD28 molecule)
- ADM (adrenomedullin)
- FCGR2B (Fc gamma receptor IIb)
- TLE5 (TLE family member 5, transcriptional modulator)
- MFN2 (mitofusin 2)
- CD68 (CD68 molecule)
- ABO (ABO, alpha 1-3-N-acetylgalactosaminyltransferase and alpha 1-3-galactosyltransferase)
- MBP (myelin basic protein)
- CCL19 (C-C motif chemokine ligand 19)
- TST (thiosulfate sulfurtransferase)
- LSS (lanosterol synthase)
- MUSK (muscle associated receptor tyrosine kinase)
- SH2D2A (SH2 domain containing 2A)
- MIP (major intrinsic protein of lens fiber)
- NES (nestin)
- AIRE (autoimmune regulator)
- PTGS2 (prostaglandin-endoperoxide synthase 2)
- NOTO (notochord homeobox)
- NAPB (NSF attachment protein beta)
- CNTNAP2 (contactin associated protein 2)
- CSK (C-terminal Src kinase)
- CD27 (CD27 molecule)
- CIC (capicua transcriptional repressor)
- HP (haptoglobin)
- CHIA (chitinase acidic)
- CST3 (cystatin C)
- SRI (sorcin)
- CD1D (CD1d molecule)
- C7 (complement C7)
- CBS (cystathionine beta-synthase)
- C5 (complement C5)
- ITGA4 (integrin subunit alpha 4)
- STAT3 (signal transducer and activator of transcription 3)
- CD1B (CD1b molecule)
- PNP (purine nucleoside phosphorylase)
- GJB1 (gap junction protein beta 1)
- GLDN (gliomedin)
- PIGA (phosphatidylinositol glycan anchor biosynthesis class A)
- STAM (signal transducing adaptor molecule)
- CD14 (CD14 molecule)
- ARC (activity regulated cytoskeleton associated protein)
- BID (BH3 interacting domain death agonist)
- PSD2 (pleckstrin and Sec7 domain containing 2)
- VEGFA (vascular endothelial growth factor A)
- CNTNAP1 (contactin associated protein 1)
- SRM (spermidine synthase)
- PML (PML nuclear body scaffold)
- FAP (fibroblast activation protein alpha)
- NGF (nerve growth factor)
- NRCAM (neuronal cell adhesion molecule)
- MSR1 (macrophage scavenger receptor 1)
